Set: PMC4726337-srep19705-s2.xls-up M IL-4 Vs M IFN-γ LPS-Unnamed 16
Species: Homo sapiens
Database: Enrichr library Rummagene signatures
Study: PMC4726337
Set type: gene sets mined from supplementary tables of open-access papers
Resource: https://rummagene.com/

Labelled up (1066):
ABCA1, ABCD1, ABR, ACOT11, ACOXL, ACR, ACSM5, ACTN1, ACTR1B, ADAM15, ADAM9, ADAMTS16, ADAMTS17, ADAMTS9, ADCY10, ADCY6, ADCYAP1, ADGRG1, ADIPOQ, ADK, ADO, ADRM1, AEBP2, AFF2, AFMID,
AFTPH, AGAP1, AGBL1, AGK, AGPS, AHI1, AKNAD1, AKT2, ALDH1A3, ALDH1L2, ALDOC, ALX3, ANKEF1, ANKHD1, ANKHD1-EIF4EBP3, ANKRD17, ANKRD28, ANKRD34C, ANKRD42, ANKRD6, ANO1, ANO3, AOAH, APH1A, AQP2,
ARAP1, ARHGAP22, ARHGAP23, ARHGAP28, ARHGAP44, ARHGEF26, ARHGEF5, ARHGEF7, ARRDC3, ASAP1, ASB13, ASIC2, ASIC4, ATF5, ATG10, ATOSA, ATP13A5, ATP2A1, ATP5MG, ATP5MGL, ATPAF2, ATXN1, ATXN7L3B, AVL9, BACE1,
BACH1, BACH2, BANP, BBS4, BCAR3, BCDIN3D, BCL11A, BCL11B, BCL7A, BDKRB2, BDNF, BEGAIN, BEND7, BHLHE40, BLM, BLTP2, BNC2, BNIP2, BOLA3, BRD3, BRI3BP, BRINP3, BRPF3, BTN2A1, BTN2A2,
BTN2A3P, C1QBP, C2CD5, CA11, CA2, CA9, CABLES1, CABP7, CACFD1, CACNA1A, CACNA1C, CACNA1G, CACNA1S, CACNA2D4, CACNB1, CACYBP, CADM1, CALHM1, CALHM2, CARHSP1, CASTOR2, CASTOR3P, CBFA2T3, CBLL1, CBLL2,
CBR3, CCDC107, CCDC18, CCDC180, CCDC70, CCDC86, CCL18, CCL3, CCL3L1, CCL3L3, CCM2L, CCNB1IP1, CCNF, CCNQ, CD209, CD247, CD36, CD81, CDC20, CDC42EP3, CDH13, CDH2, CDH4, CDIPT, CDYL,
CEBPA, CEP170, CEP290, CERS3, CFAP418, CFAP61, CFAP95, CFLAR, CGNL1, CHAC1, CHD1L, CHD7, CHID1, CHMP6, CHN1, CHN2, CHRNA1, CHRNA4, CIDEA, CLCA4, CLCN6, CLCN7, CLDN14, CLMN, CLN8,
CLPB, CLRN1, CLSTN2, CMTM8, CNN3, CNPY2, COIL, COL16A1, COL6A2, COLEC12, CORO1A, COX11, COX7A2, COX7A2P2, CPA6, CPB2, CPEB2, CR1, CR1L, CRADD, CREM, CRLF3, CRTAC1, CS, CSF1R,
CSRP1, CTAGE1, CTAGE15, CTAGE4, CTAGE6, CTAGE8, CTAGE9, CTNNA1, CTNS, CTTNBP2NL, CTXN2, CUX1, CXCR5, CYFIP2, CYLD, CYP11A1, CYP3A5, CYP46A1, CYRIB, D2HGDH, DAB1, DAGLA, DBH, DCC, DCUN1D2,
DCXR, DDIT4L, DDN, DDX6, DENND11, DENND2B, DESI2, DGAT1, DHH, DIAPH1, DIO3, DIPK1B, DIS3L, DLG3, DLG5, DLGAP1, DMD, DNAH9, DNAJC27, DNAJC4, DNM3, DNPEP, DOCK2, DOCK7, DPP10,
DPP3, DPP6, DPY19L4, DR1, DSG1, DST, DYM, DYNLRB2, ECE1, EDEM2, EDNRB, EDRF1, EEF2K, EFCAB14, EFCAB3, EI24, EIF2B2, EIF3J, EIF4G2, ELAPOR1, ELFN1, ELN, EML4, EMSY, EMX2,
ENO1, ENTPD3, EOLA1, EOLA2, EP300, EPN2, ERICH3, ESAM, ESR1, EVX1, EXD2, EXOSC10, FABP5, FABP5P3, FAM107B, FAM110A, FAM151A, FAM151B, FAM170B, FAM222A, FAM3D, FAM53B, FAM78B, FARP1, FBXL16,
FBXL7, FBXO46, FCRL3, FCRL5, FGF1, FGF13, FHL1, FIP1L1, FKBP14, FKBP4, FMNL1, FMO2, FMR1, FOXP4, FREM3, FRMD4A, FRMD6, FSD2, FSTL4, FXYD2, FXYD6, FXYD6P3, FZD10, FZD4, FZD6,
G0S2, G2E3, GABARAPL1, GABARAPL3, GABRB3, GABRP, GALNT12, GALNT14, GALNTL6, GAPDHS, GARIN4, GASK1B, GATA2, GATD1, GBP5, GCOM1, GCSH, GDF11, GFOD2, GGA3, GHRL, GLE1, GLIS2, GLIS3, GMEB2,
GML, GMPPA, GNAO1, GNG2, GNG5, GNG5B, GOLGA7B, GORAB, GOSR2, GPC6, GRID1, GRK3, GRM7, GTF2A2, GTF2F1, GTF2I, H2AZ1, HAND2, HCCS, HDAC2, HDAC4, HDAC7, HDGFL3, HECW2, HIBADH,
HIVEP2, HLCS, HNF1A, HNRNPLL, HNRNPM, HOOK2, HOXA10, HOXA2, HOXA3, HOXA4, HOXA5, HOXA6, HOXB6, HOXD1, HOXD8, HOXD9, HSF1, HSPA1A, HYOU1, ID2, IFNAR2, IFT88, IGBP1, IGBP1C, IGLL1,
IGLL5, IKBKB, IL12RB2, IL18RAP, IL4I1, INAFM1, ING5, INO80, INO80D, INTS9, INTU, IP6K2, IPO7, IPO9, IQSEC3, IQUB, IRX6, ISM1, ISX, ITFG1, ITFG2, ITGA3, ITGA6, ITGA9, ITGAD,
ITPR2, IZUMO3, JMJD4, JMJD8, KALRN, KANSL1, KATNIP, KBTBD11, KBTBD7, KCNC2, KCND3, KCNH7, KCNMA1, KCNMB2, KCNQ5, KIF23, KIF2C, KIF9, KIRREL1, KIRREL3, KLHL6, KLK1, KLRD1, KREMEN1, KRT23,
KRT39, KRT75, KRT86, KYNU, L3MBTL4, LANCL3, LAPTM4A, LARGE1, LCN6, LDHB, LDLRAD3, LDLRAD4, LETM2, LGALS3, LIF, LINGO1, LITAF, LIX1L, LMCD1, LMF1, LMNTD1, LMNTD2, LMX1A, LMX1B, LNX1,
LOXL1, LOXL4, LPIN1, LPIN2, LRIG2, LRMDA, LRP4, LRP8, LRRC52, LRRC75A, LRRK1, LSAMP, LSG1, LY86, LYZ, MACROD2, MADD, MAFG, MAGEA10, MAGEA11, MAGEA3, MAGEA4, MAGEA6, MAGEA8, MAGEA9,
MAGEA9B, MAGI2, MAML3, MAN1B1, MAP3K4, MAP9, MAPKAPK5, MAPKBP1, MAPRE3, MARCHF10, MARCO, MARK1, MAT2A, MAZ, MCMDC2, MCPH1, MCTP1, MFNG, MFSD12, MIA2, MIB1, MICAL2, MICOS10, MICOS10-NBL1, MID1IP1,
MLEC, MMAB, MMP1, MMP19, MMP2, MMP25, MOB2, MPC1, MRC1, MRGPRF, MRPL23, MRPS2, MRPS22, MRPS30, MRPS9, MSLN, MST1R, MSTO1, MTHFR, MTRF1, MTUS1, MUC19, MUC20, MVD, MYBPC1,
MYCBP, MYCL, MYCLP1, MYCN, MYG1, MYH7, MYLK, MYO3B, MYO5A, MYO9A, MYOM3, MYOT, MYRF, MYRFL, MYZAP, NALCN, NANOS1, NAPRT, NAV1, NBEA, NBL1, NCF4, NCKAP5, NCMAP, NEGR1,
NEIL1, NEK11, NEK6, NF1, NFIB, NHSL1, NICN1, NINJ2, NKTR, NKX2-4, NLRP14, NME7, NOL4L, NOMO1, NOMO2, NOMO3, NOP14, NOTCH1, NPAS2, NPEPL1, NPPA, NPSR1, NR6A1, NRSN2, NRXN3,
NSG2, NSUN5, NSUN5P2, NTM, NTN5, NUDT22, NUDT4, NUP107, NUP214, NUP62, OR13G1, OR2A1, OR2A42, OR2F1, OR2F2, OR4M1, OR4M2, OR4M2B, OR6F1, ORAI2, ORMDL3, OSBPL10, OSBPL1A, OSER1, OSTN,
OXR1, P3H1, P4HA2, PALB2, PALLD, PAQR5, PARM1, PARP11, PARP2, PAX8, PBX2, PBX4, PCBP1, PCBP2, PCDH15, PCDH9, PCDHA1, PCDHA10, PCDHA2, PCDHA3, PCDHA4, PCDHA5, PCDHA6, PCDHA7, PCDHA8,
PCDHA9, PCGF3, PCMTD1, PCSK6, PDCD4, PDCD6, PDE4B, PDE6B, PDGFRB, PDILT, PDPK1, PDPK2P, PDXDC1, PDXDC2P, PDZD2, PEA15, PEBP4, PEDS1, PEDS1-UBE2V1, PEF1, PEG3, PELP1, PFDN5, PGAP2, PHF12,
PHLDA1, PHLDA3, PIGT, PIGX, PINX1, PKD1, PKHD1, PKIA, PLCH2, PLD5, PLS1, PLXNB3, PMEPA1, PMP22, PNISR, PODN, POLD1, POLE4, POLG, POLR1H, POLR2M, POLR3E, POU2F2, POU4F3, PPFIBP1,
PPFIBP2, PPM1A, PPP1R14B, PPP2R2D, PPP2R5C, PPP4R1, PPT2, PRDM6, PRDM8, PRKAG1, PRKAG2, PRKCH, PRKCZ, PRKD1, PRKG1, PRKG2, PROSER2, PRPF40B, PRRX2, PRSS21, PRSS22, PRUNE2, PSMB7, PSMB8, PSME4,
PSMG3, PSPC1, PTGDR2, PTGER3, PTK7, PTOV1, PTPN21, PTPN22, PTPRE, PTPRG, PTPRN2, R3HDM2, RAB11FIP2, RAB4A, RAD51B, RAI1, RALY, RAP1A, RARA, RASA3, RASAL2, RASSF8, RB1, RBBP8, RBM26,
RBMS3, RBMXL2, RBP2, RBPMS, RCAN2, RCAN3, RCC1, RCC1L, RCCD1, RECQL4, REP15, RHNO1, RIC1, RIC3, RIMS2, RIPOR1, RNF125, RNF185, RNF186, RNF212, RNF32, ROR1, RORA, RPAIN, RPL18,
RPL23A, RPL31, RPS2, RSAD1, RSKR, RTN3, RUNX1T1, RUNX2, RUVBL1, RXRG, S100A3, S100A4, S100A6, SACK1A, SAMD12, SAMD13, SARNP, SASH1, SATB2, SCAMP5, SCGB1A1, SCIMP, SCOC, SCRN1, SEC14L1,
SEC61G, SEL1L3, SEMA5A, SEMA6A, SEPTIN3, SEPTIN4, SERBP1, SESN3, SETD4, SGCA, SGMS1, SH3RF3, SHISA6, SIRPB1, SIRPG, SKIDA1, SLC12A2, SLC17A6, SLC1A7, SLC22A2, SLC22A4, SLC22A5, SLC24A4, SLC25A28, SLC25A29,
SLC28A2, SLC29A3, SLC30A5, SLC38A6, SLC39A13, SLC3A2, SLC44A3, SLC45A4, SLC47A1, SLC47A2, SLC4A9, SLC5A2, SLC66A2, SLC7A8, SLC9A3, SLC9A9, SLIT3, SLX1A, SLX1B, SLX4, SMAD1, SMTN, SMYD3, SNAP25, SNAP47,
SNAPC2, SNCAIP, SND1, SNRPD1, SNX10, SNX31, SOCS2, SOX12, SOX2, SP2, SPAG5, SPARC, SPEG, SPHK2, SPINK13, SPINK7, SPINT1, SPTBN5, SRGAP3, SRP54, SRRM2, SRRM3, SRRM4, ST3GAL3, ST3GAL6,
STAB2, STAM, STARD13, STARD7, STUB1, STX2, SULT1A1, SULT1A2, SULT1A3, SULT1A4, SYNJ2, SYNM, SYT9, TAB1, TAB2, TAC3, TAP1, TAPT1, TBC1D10C, TBC1D22A, TBCA, TBXAS1, TCAF2, TCAF2C, TEAD1,
TEKTIP1, TENM4, TEPSIN, TESC, TEX14, TFAP2A, TFIP11, TFPI, THADA, THAP7, THBD, THEM6, THOC7, THRB, THY1, TIAM1, TIFAB, TIRAP, TJP1, TK2, TLN2, TM4SF19, TMC3, TMEM109, TMEM132A,
TMEM132D, TMEM147, TMEM161B, TMEM178B, TMEM184A, TMEM191B, TMEM191C, TMEM200C, TMEM202, TMEM218, TMEM254, TMEM26, TMEM260, TMEM278, TMEM39B, TMEM44, TMEM87A, TMPO, TMPRSS11F, TNFRSF10A, TNFRSF10B, TNFRSF10C, TNFRSF10D, TNK2, TNRC6C,
TOB1, TOM1L1, TOMM6, TOX, TP73, TPCN2, TPM1, TPP1, TPT1, TPT1P8, TRAF4, TRAF7, TRDN, TRIM25, TRIM7, TRNAU1AP, TRPM1, TRPM7, TRPV1, TSHZ2, TSKU, TSNAX, TSPAN3, TSPAN33, TTBK2,
TTC21B, TTC22, TTC28, TTC7A, TTYH2, TUB, UBE2D3, UBE2I, UBE3D, UBE4A, UBN2, UHRF2, UROD, USH2A, USP17L1, USP17L10, USP17L11, USP17L12, USP17L13, USP17L15, USP17L17, USP17L18, USP17L19, USP17L2, USP17L20,
USP17L21, USP17L22, USP17L24, USP17L25, USP17L26, USP17L27, USP17L28, USP17L29, USP17L3, USP17L30, USP17L4, USP17L5, USP17L6P, USP17L7, USP17L8, UVRAG, UXS1, UXT, VAV3, VEGFC, VEPH1, VGLL4, VIM, WAPL, WARS2,
WDR24, WDR4, WDR81, WDR91, WEE2, WIPF1, WRN, WWOX, WWTR1, XPC, XRRA1, ZBED3, ZBTB20, ZBTB37, ZBTB47, ZEB1, ZFHX3, ZFPM2, ZFTA, ZFTRAF1, ZFYVE28, ZIC4, ZMYND8, ZNF18, ZNF213,
ZNF248, ZNF263, ZNF32, ZNF341, ZNF512B, ZNF536, ZNF592, ZNF593, ZNF608, ZNF668, ZNF710, ZNF775, ZNFX1, ZNRF3, ZRANB1, ZZEF1
